Organism: Homo sapiens
Source: miEAA, miRTarBase mature

microRNAs (1):
- hsa-miR-34a-5p

microRNA set: AFAP1L2
